# il7

Organism: Homo sapiens
Source: Harmonizome dataset GeneRIF Biological Term Annotations
Set type: biological term
Association: gene-biological term associations from literature-supported statements describing functions of genes
Measurement: association by literature curation

Interacting selectively and non-covalently with the interleukin-7 receptor. (Gene Ontology, GO_0005139)

Genes (54):
IRF2 IL5 CNR1 CTNNB1 TNF IL2 IL6 IFNG MUC1 MIR124-1 STAT3 NOTCH1 IL15 IL1R1 CD4 PIK3C3 TYK2 TGFB1 IL7R FAS IL17C CDKN1B AGER CXCL12 DKK3
CXCR4 RAF1 CD40 IL21 IRF1 TSLP MMP13 IL13 IL23A IL9 JAK1 CD28 S100A4 IL7 STAT5A FGF7 JAK2 IFNA8 BDNF STAT1 SLC2A1 JAK3 CXCL10 FOXP3 PTBP1
IL2RB CPSF1 STAT5B IL17A
